# proteasome localization

Organism: Rattus norvegicus
Source: Gene Ontology annotations
Aspect: biological process
Evidence codes: IEA electronic annotation; ISO sequence orthology; ISS sequence or structural similarity

Any process in which the proteasome is transported to, or maintained in, a specific location.

Genes annotated directly (2):
- Akirin2 (akirin 2): involved in, ISS; ISO
- Ipo9 (importin 9): involved in, IEA; ISO

Identifier: GO:0031144
Synonyms: establishment and maintenance of proteasome localization; proteasome localisation
Parent terms: is a protein-containing complex localization
